microRNA set: NONHSAG050119
Species: Homo sapiens
Database: miEAA, NPInter mature

microRNAs (7):
- hsa-miR-20b-3p
- hsa-miR-142-3p
- hsa-miR-4735-5p
- hsa-miR-493-5p
- hsa-miR-429
- hsa-miR-218-1-3p
- hsa-miR-106a-3p
